Organism: Escherichia coli K-12
Source: Gene Ontology annotations
Aspect: molecular function
Evidence codes: EXP inferred from experiment; IBA biological aspect of ancestor; IDA direct assay; IEA electronic annotation; IMP mutant phenotype; ISA sequence alignment; ISM sequence model; ISS sequence or structural similarity; NAS non-traceable author statement; RCA reviewed computational analysis

Genes annotated directly (57):
- araG (arabinose ABC transporter ATP binding subunit): enables, IEA; ISM PMID:2445996
- ccmA (cytochrome c maturation protein A): enables, IDA PMID:17419738; IEA
- clpA (ATP-dependent Clp protease ATP-binding subunit ClpA): enables, IDA PMID:3049606; IEA; IBA
- ClpB95: enables, IDA PMID:1400361; IDA PMID:18488042; IEA; IBA
- clpX (ATP-dependent Clp protease ATP-binding subunit ClpX): enables, IDA PMID:11278349; IEA; IBA
- CopA(Z): enables, IDA PMID:12351646
- dbpA (ATP-dependent RNA helicase DbpA): enables, IDA PMID:9016593; IEA
- dinG (ATP-dependent DNA helicase DinG): enables, IDA PMID:12748189; EXP PMID:30520735; IEA
- dnaA (chromosomal replication initiator protein DnaA): enables, EXP PMID:15878847; EXP PMID:3036372
- dnaB (replicative DNA helicase): enables, EXP PMID:7532169; IEA
- dnaC (DNA replication protein DnaC): enables, EXP PMID:30797687
- dnaK (chaperone protein DnaK): enables, IEA; IBA
- DnaX-gamma: enables, IDA PMID:2681183
- ettA (energy-dependent translational throttle protein EttA): enables, EXP PMID:24389465; IDA PMID:24389466; IEA
- fetA (putative iron ABC exporter ATP-binding subunit FetA): enables, IEA; RCA PMID:24038693
- ftsK (cell division DNA translocase FtsK): enables, IDA PMID:18722176; IDA PMID:19854947; IDA PMID:20081205
- groL (chaperonin GroEL): enables, IDA PMID:379350
- helD (DNA helicase IV): enables, EXP PMID:2822720; IEA
- hflX (ribosome rescue factor HflX): enables, IDA PMID:19181811
- hscA: enables, IDA PMID:10713091; IEA; IBA
- hscC (chaperone protein HscC): enables, IDA PMID:9735342; IEA; IBA
- hslU (ATPase component of the HslVU protease): enables, IDA PMID:22102327; IEA; IBA
- htpG (chaperone protein HtpG): enables, IDA PMID:20727857; IEA; IBA
- hypD (Fe-(CN)2CO cofactor assembly scaffold protein HypD): enables, IDA PMID:31614069
- lhr (ATP-dependent helicase Lhr): enables, IDA PMID:33744958; IBA; IEA
- lon (Lon protease): enables, IDA PMID:6458036; IEA
- metN (L-methionine/D-methionine ABC transporter ATP binding subunit): enables, IDA PMID:18621668; IEA
- minD (Z-ring positioning protein MinD): enables, IDA PMID:1836760; IEA; IBA
- mlaF (intermembrane phospholipid transport system, ATP binding subunit MlaF): enables, IMP PMID:27529189; IEA; IBA
- mukB (chromosome partitioning protein MukB): enables, IDA PMID:34747485
- mutL (DNA mismatch repair protein MutL): enables, IDA PMID:9827806; IMP PMID:9827806; IEA; IBA
- mutS (DNA mismatch repair protein MutS): enables, IDA PMID:10715140
- potA (spermidine preferential ABC transporter ATP binding subunit): enables, IDA PMID:7592703; IEA
- priA (primosomal protein N'): enables, EXP PMID:10572298; EXP PMID:1313026; EXP PMID:2833507; EXP PMID:34423481; 2 more
- purD (phosphoribosylamine--glycine ligase): enables, IDA PMID:2182115
- purL (phosphoribosylformylglycinamide synthetase): enables, IDA PMID:2659070
- radD (DNA repair helicase RadD): enables, IDA PMID:27519413; EXP PMID:36614183; IBA; IEA
- rapA (RNA polymerase-binding ATPase and RNAP recycling factor): enables, IDA PMID:9507009
- ravA (regulatory ATPase RavA): enables, IDA PMID:16301313; EXP PMID:27979649; EXP PMID:31992852; EXP PMID:37660904; 2 more
- rbbA (ribosome-associated ATPase): enables, IDA PMID:10607404; IDA PMID:11168361; IEA
- recB (exodeoxyribonuclease V subunit RecB): enables, EXP PMID:12815437; EXP PMID:12815438; IEA
- recD (exodeoxyribonuclease V subunit RecD): enables, EXP PMID:12815437; EXP PMID:12815438; IEA
- recG (ATP-dependent DNA helicase RecG): enables, EXP PMID:10871364; EXP PMID:7957087; EXP PMID:8127666; EXP PMID:8428576; 1 more
- recQ (ATP-dependent DNA helicase RecQ): enables, EXP PMID:12771204; IDA PMID:2164680; EXP PMID:22722926; EXP PMID:23657261; 1 more
- rep (ATP-dependent DNA helicase Rep): enables, EXP PMID:221901; IEA
- ruvB (Holliday junction branch migration complex subunit RuvB): enables, EXP PMID:8433990; IEA
- sufC (Fe-S cluster scaffold complex subunit SufC): enables, IEA; IBA
- tsaE (N(6)-L-threonylcarbamoyladenine synthase, TsaE subunit): enables, IDA PMID:15324301
- uup (ATP-binding protein Uup): enables, IDA PMID:16407313; IEA
- uvrA (UvrABC excision nuclease subunit A): enables, IDA PMID:19208636; IEA
- uvrD (DNA helicase II): enables, EXP PMID:6319401; EXP PMID:8419285; IEA
- wzc (protein-tyrosine kinase Wzc): enables, IDA PMID:17627778
- ychF (redox-responsive ATPase YchF): enables, IDA PMID:21527254; IEA; IBA
- yegD (HSP70 family protein YegD): enables, IEA; IBA
- yoaA (ATP-dependent DNA helicase YoaA): enables, EXP PMID:36509145; IEA
- zapE (cell division protein ZapE): enables, IDA PMID:24595368; IEA; IBA
- zntA (Zn(2(+))/Cd(2(+))/Pb(2(+)) exporting P-type ATPase): enables, IEA; ISA PMID:9405611

Genes annotated directly: enables, IEA (84):
fecE, cydD, ybiT, yadG, rarA, phnC, mcrB, fepC, modC, znuC, ydcT, yddA, yheS, dppD, yehL, rhlB, ugpC, mdlB, xylG, potG, fhuC, nikD, mgtA, ftsH, yehX,
cydC, uvrB, dppF, hrpB, ytfR, yhdZ, mdlA, tcyN, phnK, btuD, mrp, gltL, lsrA, lolD, rbsA, ddpF, ssuB, rhlE, mglA, phnL, gsiA, sapD, livG, oppD, msbA,
lptB, modF, alsA, proV, sapF, thiQ, mfd, kdpB, macB, yphE, gspA, glnQ, yojI, ftsE, oppF, artP, hisP, pstB, cysA, malK, ynjD, ybhF, hrpA, deaD, ybbA,
livF, sbcC, tauB, yejF, fliI, afuC, ddpD, nikE, srmB

Genes annotated directly: enables, IBA (5):
gspE, hofB, nfrB, secA, yggR

Shown not to apply (1):
- ycjX (DUF463 domain-containing protein YcjX): enables, ISS

Complexes and other annotated entities (41):
- Arabinose ABC transporter complex: enables, NAS PMID:2656640
- Beta-methyl-D-galactoside/galactose ABC transporter complex: enables, NAS PMID:18263746
- Branched chain amino acid ABC transporter complex: enables, NAS PMID:2195019
- Branched chain amino acid, leucine-specific ABC transporter complex: enables, NAS PMID:2195019
- dnaA oligomeric complex: enables, IDA PMID:17420252
- dnaB helicase complex: enables, IDA PMID:3007474
- dnaB-dnaC complex: enables, IDA PMID:30797687
- DnaB-DnaG primase-helicase complex: enables, IDA PMID:14557266
- Ferric-citrate ABC transporter complex: enables, NAS PMID:18634750
- Ferric-enterobactin ABC transporter complex: enables, NAS PMID:10986237
- Ferric-hydroxamate ABC transporter complex: enables, NAS PMID:1551849
- FtsEX ABC cell division complex: enables, NAS PMID:10048040
- Glutathione ABC transporter complex: enables, NAS PMID:16109926
- GroEL-GroES complex: enables, IDA PMID:14517228
- HypEF Ni-hydrogenase maturation complex: enables, IDA PMID:15291820
- L-cystine ABC transporter complex: enables, NAS PMID:25139244
- LolCDE lipoprotein ABC transporter complex: enables, IDA PMID:17038124
- Low affinity betaine ABC transporter complex: enables, NAS PMID:26325238
- Maltose ABC transporter complex: enables, IDA PMID:19250913
- MukBEF condensin complex: enables, IDA PMID:19674109
- Murein tripeptide ABC transporter complex: enables, NAS PMID:9495761
- MutHLS methyl-directed mismatch repair complex: enables, NAS PMID:12606120
- Oligopeptide ABC transporter complex: enables, NAS PMID:3536860
- pspAF transcription regulation complex: enables, IDA PMID:26235546
- Putrescine ABC transporter complex: enables, NAS PMID:11421274
- Replication restart pre-primosome complex priC-rep variant: enables, NAS PMID:15749022
- Replication restart pre-primosome complex, priAB variant: enables, NAS PMID:29202195
- Replication restart pre-primosome complex, priAC variant: enables, NAS PMID:29202195
- Replication restart primosome complex, priAB variant: enables, NAS PMID:29202195
- Replication restart primosome complex, priAC variant: enables, NAS PMID:29202195
- Replication restart primosome complex, priC-rep variant: enables, NAS PMID:15749022
- Spermidine ABC transporter complex: enables, NAS PMID:11421274
- sufBCD complex: enables, IDA PMID:26472926
- Sulfate/thiosulfate ABC transporter complex, cypP variant: enables, NAS PMID:7608089
- Sulfate/thiosulfate ABC transporter complex, sbp variant: enables, NAS PMID:7608089
- Thiamine ABC transporter complex: enables, NAS PMID:9535878
- UvrAB DNA damage sensor complex: enables, IDA PMID:2525700
- Xylose ABC transporter complex: enables, NAS PMID:26527647
- YcjNOP ABC transporter complex: enables, NAS PMID:18634750
- YgjD-YeaZ-YjeE complex: enables, IDA PMID:22378793
- Zinc ABC transporter complex: enables, NAS PMID:9680209

GO term: ATP hydrolysis activity
Catalysis of the reaction: ATP + H2O = ADP + H+ phosphate. ATP hydrolysis is used in some reactions as an energy source, for example to catalyze a reaction or drive transport against a concentration gradient.
Identifier: GO:0016887
Synonyms: adenosine 5'-triphosphatase activity; adenosine triphosphatase activity; adenosinetriphosphatase activity; ATP hydrolase activity; ATP phosphohydrolase activity
Parent terms: is a ribonucleoside triphosphate phosphatase activity; part of ATP-dependent activity
